Transcription factor: ZNF662 (zinc finger protein 662)
Species: Homo sapiens
Database: ChEA3 tissue library, adipose
Content: genes co-expressed with the factor in samples of this tissue

Co-expressed genes (300):
KLHL3, ZMAT1, DMTF1, KLF8, MASP2, POGZ, OGA, NKTR, CEP126, RNPC3, ZNF789, DDX17, ZNF326, PRPF3, PNISR, DSC2, PER3, MYO5C, MTUS1, AFDN, SENP7, ZNF224, PLEKHH2, EPB41L2, FNBP4,
POLI, CCDC191, EZH1, UACA, CARD8, DPY19L2, STARD9, NOVA1, RCOR3, DGKE, GATAD1, ZNF33A, ANKRD29, TACC1, ABLIM1, RBM25, FOXJ3, TARBP1, GOLGA8N, FIGN, MOB3B, DOCK9, ZNF700, EFCAB14, TENM1,
NEK3, PPP4R1L, LUC7L2, AGO4, CEP95, ZNF514, LUC7L3, CNTNAP3B, EEF2K, ADGRF5, RBM26, LRRC8C, SLTM, PPWD1, ABCA5, MYSM1, PECAM1, USP4, LDB2, COL25A1, MARF1, SRSF11, KDM3A, MRTFB, NCBP3,
ATG14, RIMKLB, RRN3P1, GOLGA6L5P, YTHDC1, THOC1, CCDC14, DNM3, ZNF736, PPP1R9A, NTRK2, ARID4A, ANAPC4, GPRASP1, N4BP2L1, RBM5, SHE, CASP10, CNTNAP3, OFD1, ZNF84, LAMA3, ARHGEF6, KMT5B, KLHDC1,
REV1, A2M, SPARCL1, N4BP2L2, ADAM22, CEP112, TRIM52, SUN1, THRB, PTPRB, FAM13A, PTBP2, LRCH1, FRA10AC1, SRSF4, ERG, NR2C2, ITSN2, WSB1, PROSER1, MSS51, MFSD6, SH3BGRL2, C6orf141, CALCOCO2,
TCF4, PARM1, SNX1, DPY19L2P1, GABRE, PREX2, TNRC6A, SLC25A27, ENOSF1, KDM7A, ZNF704, ZMYM6, DENND11, RSRC2, RBBP6, CFAP44, SESTD1, SETD4, FAM184A, RNF38, ZNF83, CCDC186, AQP7, NPHP3, CCDC170,
TRMT10B, PKP4, RPL32P3, FGD5, RP11-488L18.4, ITGA1, FLI1, HECW2, SHROOM4, RBM17, ARHGEF7, POU2F1, CENATAC, AMY2B, ARGLU1, PARP6, CEP68, TAL1, ECHDC2, ZNF160, IKBKB, SRSF5, MYCT1, CD46, ZNF182,
NR2C1, GOLGA8A, NR1D2, EBF3, MYO6, APBB2, SMARCA2, GHR, PNN, HERC2P9, FLT1, THUMPD1, LIMA1, PRKCH, JAM2, MBTD1, SORBS1, GON4L, CSDE1, DDHD2, TCERG1, HYCC2, FAM13C, USPL1, RNF180,
NASP, DSG2, KDR, CDS2, PPP1R3E, ZDHHC21, RGS22, U2SURP, SECISBP2, ZNF577, OGT, AIF1L, CD2AP, TEK, EPAS1, WAC, KLF3, NOSTRIN, CCNT2, CYYR1, KDM3B, COBLL1, FRY, SCN11A, UPF3A,
ADGRL4, ALG13, AC013461.1, ZNF266, GIMAP8, MARK1, SEC31B, AHSA2P, LVRN, FREM1, DDX42, SH3D19, CD34, MTURN, ARHGAP21, LNX1, ENPEP, CTPS2, BICRAL, RAPGEF5, ATOSA, SLC6A16, ABCA10, PTGR3, SLC60A1,
TENT2, BTNL9, ENPP4, KHDC4, PRPF38B, ITSN1, KLF11, IRAG2, USP48, EIF4E3, FYRD1, WWP1, INTS3, ERCC5, SRRM1, TMC7, CFLAR, RGPD6, MECOM, WHAMMP2, TSHZ2, RP11-693N9.2, RHOJ, MT-ND1, SEMA6A,
MAP2, TRIM33, CEP162, ZNF366, PTPRM, KIAA1217, ANGEL2, SASH1, AFF1, TMEM150C, SYNJ1, DYNC1LI2, ZNF441, YTHDC2, ANKRD10, CACHD1, ARHGAP29, DYNC2I1, ZKSCAN8, GSAP, PAN2, PSIP1, CCDC39, RBMS2, KIAA1671
